COLO 741
Homo sapiens, Harmonizome dataset Klijn et al., Nat. Biotechnol., 2015 Cell Line Gene Expression Profiles

disease: carcinoma, colon (Cell Line Ontology, CLO_0002558)

Set type: cell line
Association: gene-cell line associations by differential expression of gene across cell lines
Measurement: gene expression by RNA-seq

High expression (1155):
TDRD3, SUCLG2, TBC1D7, ESCO1, UNC45A, RPP14, USP8, POLR2M, TFAP2A, PMS2CL, HYKK, SMIM29, DYRK3, AHCYL1, BACE2, ICE2, TMF1, HMG20A, KCTD7, HEXA, USP50, UBAP1L, MALSU1, RP9, CD81,
EGFL8, TRPM7, ABL2, GMPR, SMIM13, OSBPL1A, DTNBP1, SMS, LOC493754, RWDD1, NEDD9, DDIT3, BEST1, COG6, PDHB, GCNT2, ATP6V1B2, UPP1, RP9P, TOMM7, ELP2, CA14, PDCD7, GPR137B, MGAT5B,
ZNF197, WARS1, BET1, LOC100130157, CHMP2B, SH3PXD2B, GPNMB, IFRD1, ISG20, KLHL7, CRTC3, FAM8A1, ABHD6, COX5A, MIPEPP3, DUSP10, MYLIP, CTSF, PDIA3, PPT2-EGFL8, DENND6A, ST3GAL4, ABHD10, TMED4, ARIH1,
BBS4, CHCHD6, SLC25A26, EIF4A2, CABLES1, RINT1, RCN2, PIGB, COPS2, BRI3, STX7, RABGGTB, TMED3, ZKSCAN5, WIPI1, COPG1, HEBP1, VPS33B, TMEM120A, SEC11A, LATS2, CLPX, CHCHD3, MCUR1, PPP1R15A,
SEPTIN7P2, TPP1, HIBADH, THOC7, POMZP3, TNPO3, RMC1, MAPDA, MAFF, CFAP61, EXOC2, GLMP, AMMECR1L, PLEKHA5, ZNF654, SNX22, OSER1, IGSF8, ZNF749, SEPTIN4, CEACAM1, PPIB, ZMYM5, ALG9, PDIA5,
FN3K, RPLP0, RAB38, SUMF2, DET1, UBA3, AFG3L2, SLC25A30, VEGFB, TEKTIP1, ANXA5, IFT81, PTPRH, HEXA-AS1, ARL6IP5, RBAK, GOLGA6L5P, ZNF354B, ZNF343, SAT2, MAD1L1, ECM1, HYCC1, HACL2, SLC24A5,
TAX1BP1, RAB41, COG5, ASAH1, CRYL1, STAG3L4, IL1RAP, SLC24A1, MIR4639, ITPKB, LOC728715, PSMD6, LOC100506459, OAZ2, AVPI1, FAH, NT5C3A, MRAP, GDF15, ADPRM, PDE4B, MAP2K5, CDK2, GTF2H1, ATXN7,
SPMIP4, ZBED8L, NEDD4L, RNF111, SLC19A2, CERS5, PLD1, ADAM10, ATP6V1F, MORF4L1, VPS53, PBK, CAPN3, HMG20B, NOD1, TRIB2, TNFAIP3, SMIM30, MED8, MITF, PRC1-AS1, PMS2, TCEAL8, MFSD12, BNIP2,
MDH2, AP3M2, ZNF280D, GPAT4, TMEM60, SPG21, TXNRD3, CTBS, FRMD4B, KBTBD2, GSDME, SNORD15A, SAMM50, ENPP1, FBXL4, TTC23, ALKBH3, RAB17, CIAO2A, ABCG5, CLK3, CTSL, TPMT, CDYL, CALU,
FAM167B, USP36, PXDC1, GARS1, ZNF106, CTSK, TANGO2, CALR, WDR25, BTN2A2, AQP6, SLC15A4, CRTAP, BUD31, PNPLA8, VAT1, ZNF449, PLEKHO2, GNB5, LOC100130357, MTFMT, LAMP2, PTPRG-AS1, RNASEK, CCDC43,
MESD, SDCBP, HLA-F-AS1, NR4A1, DVL3, ZNF12, SLC18B1, ST7, ZSCAN21, PDIA3P1, RYBP, PRCP, FHIT, FBXW8, FOXK1, POLG, QPCTL, NR1D1, BLOC1S6, ARPP19, MNS1, MIR1282, IGF1R, TMEM167B, GALNT2,
STON1, SNX8, TSPAN10, SND1, ATP6V1E1, OPN1SW, RASSF3, EML2, LPAR6, ADAM11, TRAF3IP2, RCAN1, PMPCB, KLHDC10, FXR1, LONRF1, CTSA, AGPAT1, JARID2, FAM53B, PLSCR1, TPST1, SLC37A3, LOC338667, SDHB,
CDON, ZNF451, ZSCAN26, DYNC2I1, FBXO16, TSPAN4, TRIM4, SGK1, VPS41, CYP27A1, ITPRIP, SKIC8, XPO7, BTG3, PTPN9, PROS1, LOC100133091, FCMR, TTC9C, HSD17B14, OCEL1, TFG, MT-CO2, PTCD1, CHMP1B,
RIOK3, APOO, SETD4, ST7-AS2, UFM1, MYO5A, CCDC171, SLC39A6, TBC1D15, RENBP, RGS2, RSL24D1, PCID2, EXOC4, ZNF222, GUSB, DERA, JRKL, RMND1, LOC100507071, UBL3, OSGEPL1, SBF2, SLC27A1, PLTP,
EFCAB10, HBP1, MIR630, SERF2, SIRT5, OLFM2, RAB3A, TNFRSF14, MLANA, PFKM, AP3S2, KDELR2, PIR-FIGF, PIR, TACC1, LOC100506014, IFT88, GNS, CD302, SETDB2, ANKRD9, RNASEK-C17orf49, FBXO22, FBXO22-AS1, RTN4R, TGDS,
CEP152, ZNF394, TTYH2, NPC1, POFUT3, OSBPL9, ZNF57, SCARB1, MDH1, PARVA, RFTN2, COQ10A, STX8, SLMAP, RAB3IL1, GSTO1, R3HCC1L, MOSPD3, COL5A3, FLOT1, MIR635, PTOV1-AS1, WDSUB1, SNORD139, TMEM138,
BIN3, HUS1, UACA, HACD3, PMEL, DNASE2, PRKD3, SNUPN, BBS5, GFPT1, CDCA7L, MIR637, SNORA8, ZNF396, NRIP2, GPR153, GCC1, CYB561A3, CDK17, TBC1D2B, CRYZL1, ICAM1, NDUFS3, SCYL1, COX7B,
PMS2P4, DBP, RNMT, TAF1D, LOC100506679, MYEF2, NIPSNAP2, TSLIG2, TTLL1, NDUFAF5, KRIT1, PLBD2, PATL1, BZW2, NR4A3, CDS2, LINS1, BFAR, ZFYVE16, SLC29A4, SRPK2, ASB7, ZNF616, TBL2, LAMTOR5,
PAG1, TCTN2, TCEAL9, RMP64, JAZF1, CD276, RRP8, GLA, COPB2, DIS3, BCL2L13, SEM1, AKAP7, SELENOS, USP48, ARMCX3, KLHL10, NUFIP1, SLC25A3, RAB27A, MKRN1, SERGEF, ZNF277, CTNNB1, B3GNT1,
ATP6V1H, FGD1, CFAP69, RANBP9, LOC100289495, GABARAPL1, BPHL, ZNF112, PARVB, ACAT1, GPR180, IWS1, MRPL30, MIR4647, TYRO3, RDM1, SNORD102, COPG2, NKAP, SLC25A36, CLCN7, ZNF836, S100A1, SLC39A7, LRGUK,
HPS5, AK2, VPS37D, NATD1, TPT1-AS1, TMEM266, CBLB, VPS26C, ATF3, SNHG32, COPB1, LONP2, LOC100506207, CEBPZOS, STON1-GTF2A1L, GNPTAB, TMEM14C, POFUT2, ZNF160, AZIN2, DUSP1, GALNT11, PIBF1, EDEM2, WDFY1,
PLOD3, CHPT1, PEBP1, FASTKD4, GRN, SLC67A1, ANKRD37, DUSP8, RB1CC1, PIP4P2, VPS11, ANKRD28, NRBF2, POLR1D, TMPRSS5, FOSB, TMEM230, HPS3, FAM86DP, IDH3A, FKBP7, NRCAM, CGGBP1, NPHP3, NUCB1,
BTG1, UBL7, RNF8, MIR621, RNF216, RAB7A, MIMS1, SH3BP5, BUD23, SHQ1, IMPA1, SLC35B2, AASS, EXT2, C18ORF21, SLC25A15, MBNL2, RNR2, RNF216P1, IFT172, ESF1, BTBD1, SSU72, ESD, ACSL3,
NARS2, FLACC1, LUZP6, TIMP2, MTPN, METTL2B, LOC100134091, GOT1, GYG2, APOLD1, ACBD3, C6orf52, NT5DC3, DLD, SRPRA, EPOR, DONSON, CDK18, GID4, PRC1, SYCP3, C3orf38, AGK, CREB5, CCNB1IP1,
RIPK4, SPRED1, ZNF223, PLEKHH2, WASL, TTC23L, RSAD1, PPP2R2A, CREM, SPRY2, GPM6B, SIRT2, COQ3, NOL7, RSRC2, P2RX4, CD63, TBC1D23, PTTG1IP, RHOQ, AVL9, POT1, ACP5, DTD1, FAM133B,
CITED1, BNIP3L, SNX10, TBC1D20, INTS6, CHID1, ETV5, ATP6V0A1, SMO, SLCO4A1-AS1, TVP23B, FAXDC2, ZNF609, VPS18, CFAP298, USP35, COA1, RPS12, FMC1, GBE1, ATG4D, PSAP, IQUB, PRKAG1, PMM1,
WRNIP1, SNX1, ATP6V1A, MIR4435-2HG, DNAH11, FAHD2A, BLOC1S5-TXNDC5, ATP5MF-PTCD1, ADHFE1, KCTD6, TXNDC5, LACTB, PLA2G15, LYRM4, CBLL1, CDC16, UBOX5-AS1, CHCHD2, NCKAP5L, HERPUD2, IRS2, LYST, SERF2-C15ORF63, RNF6, KDM4D,
TBC1D8B, CBR1, MAK, ASIC1, IGF2BP3, DNAH6, CD68, UBXN6, GOLGA4, FKBP14, STYXL1, SSR1, PDHA1, PRMT2, FAAHP1, SLC26A4, CREB3L2, COQ10B, DUSP19, WDR91, NR1H2, ZC3HC1, POLR3D, SECISBP2L, FRG1BP,
BTN2A1, COG3, SPG11, ST3GAL5, RPN1, CCDC126, MPLKIP, TMEM39A, WBP2, MIPEP, PAK1IP1, PFDN5, ALG3, ZNF766, NDUFA1, ACOT7, EHD4, ARPIN-AP3S2, MIR616, LINC-PINT, LRCH1, CD83, LEMD2, VEPH1, AP1S2,
FBXO7, ABR, DUSP3, GGH, GTF2IRD1P1, FARS2, ACO2, PEAK1, SERPINB6, TOMM70, FERMT3, LOC100506551, AMBRA1, SERINC4, LOC283788, TIMM50, C15orf61, ZNF697, GAB2, FAM219B, TMEM220, ZNF473, NDUFAF7, LGALS3BP, GK,
ZFAS1, CD99, MORF4L2, RCBTB1, STAT5A, ATP5PF, PIGA, GOLT1B, CRCP, KLF9, ZNF610, VPS37A, ALMS1P1, RNF13, TMEM109, ZNF526, IMMP2L, PHLDA1, GTF2E2, MCMDC2, TAF6, TBX19, BTN3A2, BSG, MTIF3,
STRADB, TMEM268, ADIPOR1, NMD3, BCAS3, HSPBAP1, ATP6AP2, MCOLN1, DAB2, FAM229B, PGM1, SNHG6, JAM3, HSF2, SLC16A6, RXRB, DNAAF4, ST7-OT3, RNF122, TAMALIN, IMMT, GPR146, SAAL1, LINC01278, LAMP1,
RILPL1, TMC6, EIF1, PNCK, TMEM263, TCEAL4, CA5B, BLVRA, INE2, MED15, SUPT20H, ULK3, ZNF317, SCAPER, TMC3, MT-TK, PPP6R1, DEXI, PPP4R2, STAB2, VPS50, DNAJC2, C7orf25, MT-ND4L, LOC389765,
TULP3, MTERF1, DYNC2H1, SLC41A3, SLC16A4, ZNF133, PPT2, BET1L, CCDC50, TTC21B, MOSPD1, TRAK2, SUCLG1, ZFAND6, EBLN2, RPL27A, MIR1182, ZNF841, PKD1L1, TBC1D16, LEO1, PARP16, XYLB, RAB6B, SHC4,
SLC31A1, KIAA1191, MOCOS, CYP2U1, C6orf136, LOC401320, ZBED3-AS1, LRRC28, CYCS, PLEKHA8, GOLGA7, ARMC10, OPA1, TBC1D22B, ZNF24, FMN1, MRPL39, POLB, ITGA7, SNRPD2, MAPK6, DUSP4, ITGB1BP1, SLC2A3, GLB1,
SNX33, IFT20, TMEM243, MAGED1, EDC3, SEPTIN7, FKBP9, STX3, C9orf85, TTYH3, SNAP23, LOC285074, TMED9, GREB1, RBAK-RBAKDN, XRRA1, TFPT, OLFML2A, XPO4, ATP5MC3, FEZ2, ACADSB, FBXO44, BLOC1S5, LETMD1,
CLDND1, APOE, COX19, CTSB, ATP6V1C2, CS, GXYLT2, FAM220A, OSTM1, CCNB2, USE1, FAM89A, CUTA, MYDGF, ANKRD39, ADCK2, KAZN, LIMS2, GCNT7, ARPC1A, GCOM1, GATAD1, SPICE1, SLC16A1-AS1, NDUFB5,
MAP1LC3B, ZNF20, MED25, MICA, TCN2, MAN2A2, SLC25A11, PLXNC1, CARS1, RIBC1, LMBR1L, AMZ2P1, PLOD1, MBP, MRS2, MFAP1, RAB5B, MARK4, BMP6, PSPH, GTF2F2, ZDHHC4, TRIP6, ZNF224, EIF4EBP1,
EEF1E1-BLOC1S5, KDELR3, ATP5PO, BTN2A3P, NIT2, KCNJ13, TRIP4, EFNB3, TMEM106A, RRAGD, ARL2, PDZD4, MRPS5, DEPP1, MLX, PDE8A, THAP10, LSMEM1, SNAPC1, DGUOK, PEX11A, UBXN8, PLEKHB2, DIABLO, EIF3J,
ELOVL5, MINDY2, MACROD1, NUP42, GMPS, TNS1, CIRSR, SERPINE2, GZF1, HES6, KDELR1, NAPG, LOC100653247, ARHGEF2, MAN2B1, NAV2, MTURN, RNF14, SRI, HK2, ERLEC1, ATP1A1-AS1, DCTN6, DOCK7, PPP1CC,
TSG101, SHF, NARF, ABCC11, ITFG2, TSPAN14, RLIM, MRPS31, TMEM248, PRRT1, FNBP4, RETSAT, CCDC163, NAGA, HSPA2, NAALAD2, ZNF155, HDDC2, ZNF408, ZC3H13, MTMR6, YAE1, MRPS33, UQCC2, ZNF791,
EIF4E3, UBOX5, BTN3A1, B3GLCT, MFGE8, ZNF625-ZNF20, KCNQ4, HLTF, LOC646762, ARMC2, OCRL, STARD3NL, TAF4B, LIG3, CREBRF, UST, ADIPOR2, NOAZFP, COXFA4, AKAP19, SAE1, TIMM10B, EMP1, ACACB, NAPA,
BPGM, PPIL4, FAXC, DENND2D, MED9, LOC653739, GSTM4, LOC100379224, DUS4L, PDCD6, BSCL2, INTS14, SNORA33, ROBO1, KLHL24, PRXL2A, CTSD, FAM234B, GDPD5, ALDOC, ETFA, EEF1E1, CEP57, LPIN1, ZNF283,
ARL1, LOC100506276, NPHP3-ACAD11, LRRC23, HSP90B1, IGF2BP2, SLC43A3, APP, CLUL1, CUL7, NUP153, MPHOSPH8, MRPL2, BRF2, GALK2, EIF3F, PACC1, PWP1, FYRD1, YWHAG, REV3L, BPNT2, ACSF2, DTWD1, GMDS,
PANK2, SNAPC5, MXI1, LINC00847, CUL1, ZNF391, RNF41, OAF, MIA-RAB4B, CNPY3, B4GALT4, EPS15L1, GAS2L3, SLC35B4, RAB1A, SIK2, ETS1, CIT, SLC67A1-AS, RDH13, TMEM147, MAST1, ANKRD54, SLC6A8, PCGF1,
UNC119, SNRPA1, WIPI2, CCDC91, ZNF350, TMEM86A, CBX3, ATF6B, ATP5MF, RALA, HPS4, PLD3, LYRM9, MT-ND6, ERO1B, DUSP22, ZNF230, MOSMO, RHOT1, ESYT2, CPAP, CLIP1, NHSL1-AS1, C1orf54, PRKCSH,
ZNF3, TMOD2, FAHD1, PTS

Low expression (447):
AKR1A1, PPM1B, SAMHD1, PAGR1, ANKRD19P, LOC100506248, LOC100131691, KLLN, MAN1B1-DT, TLDC2, SLC25A38, LOC730183, C9orf163, SHROOM1, PWWP2A, LRBA, HSBP1L1, SPEN-AS1, PRRT2, LMTK3, PRDX1, HNRNPA0, LOC100506922, SOX15, PIP5KL1,
SLC30A1, ZNF37A, TMED6, LOC100294341, MFSD11, RSPRY1, OSBP2, NUP188, NCOA5, SRSF1, DGCR8, PDF, PCBD2, CYB561, HNRNPM, TMSB4X, TRIM59, CREB1, PNP, SQLE, TRIM41, NCAPH2, EXOSC6, RFESD, EZR,
PAQR7, TMEM42, FAM120AOS, ANAPC2, FAIM, PDPK1, LRRC75B, LOC100288842, MFSD2A, SRCAP, MIR4720, LINC00630, ATL3, DNAJC9-AS1, RABEP2, INO80D, LOC100289511, MIR555, CFL1, DNLZ, TGFBR3L, SCCPDH, CENPBD1P, PROB1, SRSF2,
DOK3, CALM1, PBX3, CTCF, NT5C, PREPL, SNHG15, FADS1, WDR6, STIM2, LOC100652758, SOCS4, MCUB, BZW1, DLG5-AS1, BTBD7, FTO-IT1, HECTD1, ARPC5L, COL4A3, CYSRT1, OAZ3, LOC100049716, NDRG4, PRRT3,
LMO7, NDOR1, IZUMO4, RBM22, DNAH2, C4orf36, PACS2, SRSF5, HDHD3, MTHFSD, PRKAR1A, H3-5, LOC100506476, STK11IP, N4BP2, CD2BP2, DENND1B, ARMC5, BAZ1A, DBIL5P, U2AF2, EXD2, CIMAP1B, DHRS4L1, MIR3661,
ADGRG2, MGAT2, CNNM3-DT, NPEPL1, LRR1, SNORD36B, CUTALP, PANK3, CYP2D6, ZNF296, CREBBP, LUC7L, TBC1D10B, NBPF11, ANXA2P2, ECI2, H2AC20, GOLPH3, MIR4258, LOC344967, SPOP, LOC124685, EHMT1, SUSD1, ZEB1-AS1,
PYCR3, THAP7-AS1, VTI1A, ODC1, ASCC3, TAOK2, CHTF8, MFSD1, MCM2, CTSW, TUBGCP2, LOC100506804, HMGCR, SFPQ, GSTCD, LINC00674, TMEM216, ENY2, TM4SF19, LRRC70, VPS9D1-AS1, H2BC20P, TEDC1, LOC100130547, LINC01963,
CFAP210, PBLD, PGP, FBXL19-AS1, TNK1, OPLAH, HEATR3, LMBRD2, YWHAH-AS1, MRTFB, BMS1P20, SETD1B, LEMD3, CIDEB, RNF25, UBE2D2, KEAP1, NOTUM, CSF1, ARL17A, IRF5, LOC100129781, NFATC3, FASN, UBN1,
LINC01144, TAF2, LMNB1, DHX9, FBXW7, CATSPERG, ASH1L-AS1, SLX4, GPX3, ZNF784, DNAJC9, LINC01126, FLJ38717, SRSF10, DGKD, SUSD6, SPATA25, CDC7, PHPT1, ERCC6L2-AS1, NFATC2IP, NPR2, PSMD5, PPP1R10, NOP9,
MFSD8, SRRM2-AS1, SLC12A2, POP4, ZNF213-AS1, CHAC1, ANXA2, CATSPERQ, NUDCD2, PTMA, PPP1R16A, POLR2A, MPL, CLU, BEND3, TERF2, FHAD1, DCTPP1, USP46-DT, NEK8, MZF1, MIR1306, DIAPH1, SPATA33, SKIDA1,
NIPBL, SNORD119, TMUB1, C2CD2, LOC100506538, LRRC14, CTBP1-DT, DDX3X, MIR3176, HMGCS1, GPR35, GSAP, TRIM28, ZBTB1, MSLN, RNF40, CLSTN3, LOC100507437, MIR636, H3C4, LMCD1, ZNF511, SLC3A1, SSNA1, GLYR1,
VPS13A-AS1, TTC7A, GPR62, SAPCD2, MIR3682, DPM2, WNT3, NCBP1, FUBP1, HNRNPU, CTDSP1, PTBP3, NHLRC2, TMOD4, LRRC73, LOC100130331, USP37, RNF34, NAAA, SLC38A1, DNAAF8, YY1, THUMPD1, SNAI3, KAT6B,
PLCXD1, PIGW, LINC01816, LOC646719, ATMIN, COQ4, BDP1, MIR4315-1, ERCC6L2, HAUS5, ADIRF-AS1, LOC100130428, PRKAR1B, CLMP, CHUK, BARD1, LOC100506596, ZNF142, RNF208, IPPK, AGO2, H4C16, CCDC192, ANAPC4, FUT8-AS1,
ABCF2, MTERF4, HCFC1, PKDREJ, CILP2, P4HTM, DHX29, UNC79, G3BP1, BOK, WDR33, MAZ, ADIRF, PGD, DNAJA1, VPS13B, SCARNA22, LOC100128361, TRIM8, KIF4B, LOC100134822, CCDC142, AP1G1, MRPL52, DDX46,
HMGA1P4, SP2, TASOR2, CHRAC1, MIR4453HG, GTF2A1, SLC35A4, RC3H2, REM2, COG8, PPP4R3A, ADAT1, SAFB2, PSD, PPP4C, GLT8D2, FBXL19, DGCR6, OTUD6B-AS1, SLC9A5, RECQL4, KHNYN, LOC100293704, ENC1, TMEM250,
WDR5, WDR70, EYS, PPP2CA, BRD8, MRFAP1L1, ING5, SYNCRIP, ADGRF3, LNPEP, LOC100507258, LOC401068, COMMD5, ZNF507, ZNF324, CRACR2B, ZNF646, INTS6L, RELCH, EDC4, APOBEC3F, NFKBIA, VAMP5, BRCC3, CTSV,
UBTF, RBM14, SMARCB1, PXMP2, NBPF8, REP15, HNRNPK, SLC2A8, LAG3, TMED10P1, CDK9, RABIF, AK7, ZNF48, INO80E, SLC39A4, WDR20, PYM1, QNG1, HELLS, PFN4, PPIL2, EIF4E2, UBALD1, RBM8A,
CENPV, GTF3C4, RGS10, LOC100132240, PM20D2, ZNF252P-AS1, ZNF865, PPP1R7, CNOT1, RBM42, NAA35, CENPBD2P, LOC100128164, ZNF500, TUG1, GHRLOS, KIF22, CCDC85C, CTBP1, PSMA6, ZBTB45, LOC399491
